brachydactyly type E1
Rattus norvegicus, Rat Genome Database disease ontology annotations

A brachydactyly characterized by shortening of the fingers, mainly in the metacarpals and metatarsals, that has material basis in heterozygous mutation in the HOXD13 gene on chromosome 2q31.

Identifier: DOID:0110972
Synonyms: BDE1; BRACHYDACTYLY SYNDROME TYPE E
Parent terms: is a genetic disease; is a Congenital Foot Deformities; is a Congenital Hand Deformities; is a Brachydactyly, Type E
Evidence codes: ISO sequence orthology

Genes annotated directly (2):
- Hoxd13 (homeo box D13): ISO from OMIM; ISO from ClinVar PMID:22233338
- Pth1r (parathyroid hormone 1 receptor): ISO from ClinVar PMID:25741868
